Factor: ZNF34 (zinc finger protein 34)
Species: Homo sapiens
Database: GTRD 20.06
Method: at least one ChIP-seq meta-cluster of the factor in the promoter, -1000 to +100 bp from the transcription start site

Bound genes (402):
AC103925.1 KRT18P45 FAM149B1 OR7A17 TMEM98 DMAP1 EXOSC2 GIT2 LINC01485 TGILR CDC37 GC IGSF21 TNFRSF10B ENSG00000268889 SHOC1 ENSG00000235819 ZNF557 RNA5SP474 CASD1 OR5AQ1P ENSG00000236538 RNU6-916P AC025277.1 CHLSN
DUS2 KAT8 WEE2-AS1 ENSG00000271269 TLX1NB ENSG00000231302 TARS2 ALDOA ENSG00000280202 CCDC40 ENSG00000279220 TMEM79 PIGL AL359081.1 SYCE2 NPLOC4 USB1 LARS1 RN7SKP270 IFI6 ENSG00000263963 MED21 SNRPB CELF2-AS2 TRMT44
ENSG00000279524 ENSG00000279901 ZNF609 TRIM15 VOPP1 AP003171.1 ENSG00000233200 TULP2 SLC22A11 THADA TTC1 ADA AC135050.5 RPL32P27 MBTPS2 MRPS31P5 TCEAL8P1 ENSG00000274430 HMGB1 BMS1 ASS1P5 SAMD13 MIX23 RPL37 MIR4510
CD2AP RNU6-1003P CAPN9-AS1 NOL6 ENSG00000273988 HEBP2 MIR3529 SCN3B YEATS2 CXXC1 PPIP5K2 ENSG00000255951 LIPA ENSG00000270682 IL16 RND1 CBFA2T2 Y_RNA AL121890.2 LOC100419977 MB SLC6A1 SLEAR LINC01235 NFYC
PFAS RNU6-142P DRC4 SPMIP10 VPS13B HMGA2 GLG1 RNU6-1340P CREB3L4 COL25A1 AC073957.1 COPS3 RORA ANO8 FMN2 LOC100422497 TAMM41 SRSF8CP RFC1 SOX9-AS1 UTP4 RNU6-847P PJA2 ANKDD1A ENSG00000240869
CENPV MTCO3P12 ENSG00000265883 ENSG00000250166 ATP9B ENSG00000228285 AL022334.2 JPX VPS13B-DT MTND1P14 ST7L ENSG00000228191 ENSG00000234064 HAPLN2 CCNB3 ENSG00000215179 ENSG00000213187 TRIM55 ILDR1 SLFN12 UMOD SMCR2 LOC124902108 RNU4-62P LOC124900422
MIR3908 TRPM6 ENSG00000254929 ITIH3 GADD45B ARMH3 DACH1 ENSG00000231484 CNOT4 ANGPTL6 WDR62 VTRNA1-3 RNU6-1039P LRP1B AP001972.1 ENSG00000240197 ENSG00000256582 DAGLB NME1 DAZAP2 CEP170 CARS1 SPATS2L ZNF580 NAPSA
E2F7 DDX46 AC103739.2 TNRC18 ZNF581 PPATP1 SLC31A2 ENSG00000276784 LOC100288637 ENSG00000279631 ZBTB45 ENSG00000219391 MORF4L1P5 SLC33A1 Z98941.1 RNF220 ZNF829 JHY WNT8A MLST8 CFAP299 MLEC Metazoa_SRP MACC1-OT1 GTF2I
FKBP1A GDI2 ENSG00000278883 UBXN7-AS1 SMG8 VPS39 CCT6B ENSG00000271900 MCTS1 RRN3P1 LOC105374235 AURKAIP1 TRPV1 BX284668.6 C6orf141 RB1CC1 PTPRM UTP3 RNU6-386P INTS5 LTK DRC2 SNAI2 ECD MTFMT
LINC01641 SH2B3 LINC00929 GSTCD CDK4 GDPD5 MIR3162 ENSG00000254596 CD160 NPAT PAFAH2 VTRNA1-2 ENSG00000232879 SLC25A16 DNAI4 LOC124900525 FABP5P3 PVT1 ENSG00000232230 NCOR2 LOC124900208 NME1-NME2 ZNF391 ENSG00000273997 MTO1
CLIP1 ZNF675 WDR11 ENSG00000234336 TLX1 SEC22B HSPBAP1 ACER3 LOC124903956 ENSG00000228737 AP1S3 NLE1 CYP1B1-AS1 SNAP25 AC106872.9 RN7SL93P AC138904.3 GABARAPL3 ABR ANGEL1 ENSG00000214886 DPP9 TLE3 RFTN1 CFAP298
PTK2B CHEK2 TPRXL RF02164 ACKR2 SDAD1P3 ELAC2 DHTKD1 TGFB1 SETD5 AGMAT PMM1 KCTD5 GIN1 GPATCH8 ARPC1A PTPN2 RPL36 AC135457.1 FOXP1-AS1 RPS20P17 AL353626.1 ENSG00000267321 MT-TP PLA2G4C
ENSG00000267209 LYN QSER1 AC005393.1 COQ10A SH3RF2 FCHO2 ENSG00000221753 TOP3B RNU6ATAC36P GTPBP3 RPL3P1 MDM2 SORBS2 NUCB1-AS1 AL078604.2 ALG10B TNFRSF12A TTLL13 INTS12 RPL27 MIR3611 AURKB USPL1 SMARCD2
MAP4K5 SLC49A4 ENSG00000279095 SLC9A1 CEACAM21 KDSR SMG5 OR1X5P CFAP298-TCP10L ANKRD54 GBA1 B3GALNT2 HNRNPMP2 BBLNP1 CROCCP3 RNU6-166P LOC107985792 MX1 COX16 LOC105376034 AC004241.4 SSX7 ENSG00000228665 PPP1R42 PLA2G15
SDC4 LOC105371773 AKAP9 CDCA7P1 CWC25 FRMD7 LINC02576 FES ZNF461 ZNF566 MTF2 ENSG00000229468 TM9SF4 ENSG00000261332 RNU6-612P BORCS6 ENSG00000258482 ENSG00000230021 ZNF568 LUZP1 SKAP1 ENSG00000253429 ENSG00000206120 MIR764 ACACA
LPGAT1 ENSG00000226881 AL139099.2 RNU1-141P ENSG00000271113 ESPN WDR11-DT GALNTL5 ENSG00000280298 CLDN23 ENSG00000244561 ENSG00000229421 ZEB2P1 GXYLT2 EIF3F OR1X1P MTND5P11 CTNNA2 C1orf87 YAP1P1 LINC00581 ENSG00000240052 STX4 SSBP1 AC005086.2
SPEG NEUROD2
